# tubular aggregate myopathy 1

Organism: Rattus norvegicus
Source: Rat Genome Database disease ontology annotations
Evidence codes: ISO sequence orthology; ISS sequence or structural similarity

A myopathy that is characterized by the presence of tubular aggregates in myofibrils and has material basis in heterozygous mutation in the STIM1 gene on chromosome 11p15.

Genes annotated directly (4):
- Dnm2 (dynamin 2): ISO from ClinVar PMID:18414213
- Myf6 (myogenic factor 6): ISO from ClinVar PMID:25741868
- Stim1 (stromal interaction molecule 1): ISO from OMIM; ISO from ClinVar PMID:23332920; ISS from MouseDO
- Ttn (titin): ISO from ClinVar PMID:25589632

Identifier: DOID:0080089
Synonyms: autosomal dominant myotubular myopathy; TAM1
Parent terms: is a autosomal dominant disease; is a Tubular Aggregate Myopathies
